Organism: Macaca mulatta
Source: Gene Ontology annotations
Aspect: cellular component
Evidence codes: IBA biological aspect of ancestor; IEA electronic annotation

Genes annotated directly (1):
- HID1 (HID1 domain containing): is active in, IBA | located in, IEA

Genes annotated directly: located in, IEA (5):
- YIPF6 (Yip1 domain family member 6)
- TMEM59 (transmembrane protein 59)
- YIPF2 (Yip1 domain family member 2)
- SGMS1 (sphingomyelin synthase 1)
- B4GALT1 (beta-1,4-galactosyltransferase 1)

Further genes annotated to more specific terms (1):
ST3GAL1

GO term: Golgi trans cisterna
The Golgi cisterna farthest from the endoplasmic reticulum; the final processing compartment through which proteins pass before exiting the Golgi apparatus; the compartment in which N-linked protein glycosylation is completed.
Identifier: GO:0000138
Parent terms: is a Golgi cisterna
Child terms with annotated genes: Golgi trans cisterna membrane (2)
